TG(22:5(4Z,7Z,10Z,13Z,16Z)/22:5(4Z,7Z,10Z,13Z,16Z)/20:5(5Z,8Z,11Z,14Z,17Z))
Homo sapiens, Harmonizome dataset HMDB Metabolites of Enzymes

Link: http://www.hmdb.ca/metabolites/HMDB55089
Set type: metabolite
Association: protein-metabolite associations by manual literature curation
Measurement: association by literature curation

Genes (34):
- MTTP (microsomal triglyceride transfer protein)
- LIPE (lipase E, hormone sensitive type)
- LIPF (lipase F, gastric type)
- APOA4 (apolipoprotein A4)
- PNPLA3 (patatin like domain 3, 1-acylglycerol-3-phosphate O-acyltransferase)
- MOGAT2 (monoacylglycerol O-acyltransferase 2)
- PNPLA4 (patatin like domain 4, phospholipase and triacylglycerol lipase)
- APOA1 (apolipoprotein A1)
- PLB1 (phospholipase B1)
- CETP (cholesteryl ester transfer protein)
- APOC3 (apolipoprotein C3)
- MGLL (monoglyceride lipase)
- MOGAT3 (monoacylglycerol O-acyltransferase 3)
- CES1 (carboxylesterase 1)
- CPT1B (carnitine palmitoyltransferase 1B)
- APOE (apolipoprotein E)
- MOGAT1 (monoacylglycerol O-acyltransferase 1)
- LIPG (lipase G, endothelial type)
- PNLIPRP1 (pancreatic lipase related protein 1)
- PNLIPRP2 (pancreatic lipase related protein 2 (gene/pseudogene))
- P4HB (prolyl 4-hydroxylase subunit beta)
- APOB (apolipoprotein B)
- PNLIP (pancreatic lipase)
- LIPC (lipase C, hepatic type)
- CPT1A (carnitine palmitoyltransferase 1A)
- CD36 (CD36 molecule (CD36 blood group))
- LIPA (lipase A, lysosomal acid type)
- CEL (carboxyl ester lipase)
- APOA5 (apolipoprotein A5)
- DGAT1 (diacylglycerol O-acyltransferase 1)
- SLC27A1 (solute carrier family 27 member 1)
- CPT2 (carnitine palmitoyltransferase 2)
- DGAT2 (diacylglycerol O-acyltransferase 2)
- LPL (lipoprotein lipase)
